# 6-phosphofructokinase activity

Organism: Bos taurus
Source: Gene Ontology annotations
Aspect: molecular function
Evidence codes: IBA biological aspect of ancestor; IEA electronic annotation; ISS sequence or structural similarity

Catalysis of the reaction: ATP + D-fructose-6-phosphate = ADP + D-fructose 1,6-bisphosphate.

Genes annotated directly (3):
- PFKL (phosphofructokinase, liver type): enables, IEA; ISS; IBA
- PFKM (phosphofructokinase, muscle): enables, IEA; ISS; IBA
- PFKP (phosphofructokinase, platelet): enables, IEA; IBA

Identifier: GO:0003872
Synonyms: 6-phosphofructokinase reduction
Parent terms: is a phosphofructokinase activity
